# Prp19 complex

Organism: Candidozyma auris
Source: Gene Ontology annotations
Aspect: cellular component
Evidence codes: IEA electronic annotation

A protein complex consisting of Prp19 and associated proteins that is involved in the transition from the precatalytic spliceosome to the activated form that catalyzes step 1 of splicing, and which remains associated with the spliceosome through the second catalytic step. It is widely conserved, found in both yeast and mammals, though the exact composition varies. In S. cerevisiae, it contains Prp19p, Ntc20p, Snt309p, Isy1p, Syf2p, Cwc2p, Prp46p, Clf1p, Cef1p, and Syf1p.

Genes annotated directly (3):
- B9J08_001497: part of, IEA
- B9J08_003101: part of, IEA
- B9J08_003547: part of, IEA

Identifier: GO:0000974
Parent terms: is a protein-containing complex
